ATF3 (activating transcription factor 3)
Homo sapiens, ChEA3 tissue library, muscle

Content: genes co-expressed with the factor in samples of this tissue

Co-expressed genes (300):
CSRNP1, PPP1R15A, TUBB2B, NUAK2, HOXB9, SLC7A3, HSPA5, URAD, REM2, KIF5C, ZBTB21, SALL3, LIN28A, TLX1, HOXB8, MCHR1, GALNT8, KLF11, KCNQ2, KCNK5, CDX2, SLC39A2, NUDT10, SALL4, JUND,
SULT4A1, EFNA2, DUSP8, PAX2, PELI1, FOXA3, PABPC1L2B, SP6, ENTREP2, TEX13B, PIM1, PRAC2, SLC3A2, SEPTIN6, SERPINB9, HMX1, TVP23C-CDRT4, GADD45A, DNMT3B, CXCR4, BAIAP2L1, IER2, HOXD11, CCNB1IP1, ATP12A,
JUNB, GPR20, ETV3, GADD45B, PHF21B, MERTK, ENTPD3, BTG3, NFKB2, RASGEF1A, RYBP, GFRA3, HIC2, RELB, PDZD4, FZD10, BNIP3P9, IL2RB, SELENOV, HOXD12, CELSR3, SYNDIG1L, PPP1R15B, STK24, LIN28B,
DSG2, CCT6A2P, HSP90B1, PGGHG, HSPA1B, SULT1C4, SINHCAF, EVX1, WHRN, C2CD4C, ZIC3, ABCA4, NEURL3, ECEL1P1, ELOVL2, RHOB, BBC3, EPOP, DLG4, WDR86, JUN, EFNA3, TLE3, JAKMIP1, LLNLF-173C4.2,
WFDC2, RPS6KA1, ATXN2L, MAFF, PIM3, FLT1, LPAR2, RSPO2, AFAP1L2, NFKBIE, CREB5, TERF1, ZNF697, ZFP36, RPRM, C11orf96, PLPPR5, PRAC1, DNAJB1, BHLHE23, CTBP2, ASIC2, IFRD1, APBA2, FAM163B,
DDIT4, NFKBIZ, ARL5B, FOXP4, TTLL8, XBP1, LYN, IGDCC3, HNRNPA1, LRRC3, MSANTD3-TMEFF1, LEF1, LINGO2, BARX1, KDM6B, FIGNL2, PELI2, NOTCH1, GNG8, HSPA1A, LINGO1, GULP1, FREM1, LTB, CYP26A1,
ARSI, CLDND1, SF3A2, PLAC1, CDK2AP2, MGAT5B, FAM89A, GNA13, PRR35, RAB39B, GGT1, SH3TC1, ATF4, DUSP1, HOXD10, EPHA2, CCNI, HSPH1, MAD2L2, ARHGEF3, DSC2, NR4A1, HOXA1, LIMD2, KLF6,
C2orf72, PDE9A, TMEFF1, LMX1B, GZMM, KIF26A, CPNE8, PRKD2, REN, TFAP2C, NFIL3, TGIF1, UNC5C, C20orf96, RP11-185O21.1, FOS, SOWAHC, HILPDA, SEC24A, AKAP17A, DUSP15, TRIM71, PRMT2IP, DLX5, STX3,
PMP22, CRY1, UBC, RAC3, PIGA, DIO3, CDT1, ARID3B, IRF2BP2, TOMM20, RSPO4, HTR1E, CRB2, MDFI, GAD1, H3-3B, ZSCAN10, BEGAIN, ARID3A, TMEM88, MFHAS1, CD83, MSX1, CBX2, E2F5,
ZDHHC22, C17orf107, STRA6, VANGL2, ISM2, RAB20, SNRPA, EDARADD, DDIT3, PLEKHG3, NRM, LAMC3, SRSF4, IGF2BP1, GUCA1A, USP36, SLC36A4, BRD2, UNC5A, TCF7L1, SERP1, NDRG1, SESN2, FGF19, AP000344.4,
KIF21B, CDCA7, DEDD2, DLL3, TRIB3, EVX2, LRRC75B, BLMH, TCOF1, NYAP1, ARHGEF16, ZBTB10, TNFRSF10B, RALGDS, F2RL1, NR0B1, SEPTIN3, FLNB, LEMD1, SPINDOC, BEND4, KCNMB4, ETS1, KRT8P30, SOX9,
CHSY1, ASGR1, PHGDH, RCOR2, TTLL4, RND1, IGLON5, GTPBP2, RHOU, MDK, NR4A2, INAVA, TBX4, ELFN1, HSPA6, ADNP2, CEP57, EBF4, KDR, FBL, L1CAM, GATA3, PRSS16, VPS37D, CCDC33
